Organism: Candida dubliniensis CD36
Source: Gene Ontology annotations
Aspect: biological process
Evidence codes: IEA electronic annotation

Genes annotated directly: acts upstream of or within, IEA (6):
- CD36_86980 (uncharacterized protein)
- NUP188 (Nup188p)
- MLP1 (Mlp1p)
- CD36_51440 (uncharacterized protein)
- GCR3 (Gcr3p)
- GLE2 (RNA export factor)

Further genes annotated to more specific terms (7):
CD36_11160 CD36_16100 CD36_54230 CD36_84550 ELF1 KAP120 NUP84

GO term: mRNA export from nucleus
The directed movement of mRNA from the nucleus to the cytoplasm.
Identifier: GO:0006406
Synonyms: mRNA export from cell nucleus; mRNA export out of nucleus; mRNA transport from nucleus to cytoplasm; mRNA-nucleus export
Parent terms: is a RNA export from nucleus; is a mRNA transport; part of gene expression
Child terms with annotated genes: poly(A)+ mRNA export from nucleus (7)
